Organism: Homo sapiens
Source: ChEA3 tissue library, ovary
Content: genes co-expressed with the factor in samples of this tissue

Co-expressed genes (300):
TMEM59L RP11-274M17.1 OPN4 PDIA2 RP11-702C7.1 PPY GAGE12C GAGE12D SRSF1P1 FAM90A28P PCDHB5 PTBP1P CLEC18A CRLF1 TNNI2 GAL3ST3 ALPL GS1-69O6.1 TMEM221 AC007192.4 TNNI1 MMP23A CRB3 ST6GALNAC2 SPON2
RASSF10 FBN3 LRRN2 KLHL40 RP11-63K6.5 TCAP QRSL1P1 RP11-589F5.4 MFAP2 COL9A1 CTD-2105E13.6 DACH1 ATP2A1 IGHVII-65-1 BMP6 CLEC18B IGLV3-30 IGSF8 LARGE2 LA16C-3G11.7 ECRG4 AXIN2 PSORS1C2 PLXNB1 MB
MYL1 EFNA2 CTXN1 GAA TUBB4A GRAMD4P4 THBS3 NR2F6 SFRP4 MYL11 IP6K3 EXTL1 TNNC2 TRO LYPD1 GFY C1QTNF12 FZD2 KLHL14 HACL2 WNT7A FBXW9 GPR153 ATP1A2 TNNT3
RP11-496I2.5 RNF43 PTK7 MIR1915HG PTGER4P3 PKN1 POTEM PTGER4P2 MYOD1 EPHX3 DEFB105A RP11-1137G4.5 SFRP2 FOXK2 BECN2 OR9A3P PPP1R14BP5 RP11-108K14.8 TBC1D16 KRTAP5-10 GPAT2 SPACA5B SLIT3 REXO1L11P HNRNPA1P2
RP11-323I15.2 HOOK2 RPL35P5 DDAH2 CTD-2587H24.1 MAGED4 GOLGA2P1 SLC27A1 MBD2 APCDD1 ACTA1 SSC5D CCDC182 SETD1A NEURL1B LAMB2 PBXIP1 POU5F1P6 EMID1 COL9A2 RP5-854E16.2 DDR1 RP11-548K12.13 CILP2 KRT8P18
ELL2P3 IGFBP2 ZNF853 KRTAP12-2 DIP2C FTH1P14 CLEC18C MYH1 RSPH6A RP11-104H15.12 FZD1 LAMP5 NECAP1P1 ADGRG2 TMEM119 LOXL3 WIZ ZFHX2 FGFRL1 CASKIN2 RPL7P3 WDR83 RP11-79J24.1 EHMT2 RPL12P28
EDARADD ACTC1 LRRC14B ZNF496 COL16A1 ISCUP1 STIP1P3 KLHL41 CLDN5 RAB11B MAGEC2 RP11-476J6.1 RP11-404O13.4 NAGS LRP10 RP1-272E8.2 CELSR2 PAX8 MXRA8 MFAP4 SNCB ZSWIM6 RP11-288C17.3 RP11-172C16.4 RPS3AP44
STON1 SEMA5B HYAL2 PGPEP1 SLC25A29 PLTP CBX2 AEBP1 SIGLEC12 AKAP8L CST3 LLNLF-136C3.1 KIF1A SOX13 TUBG1P USP17L9P FAM43A GUSBP4 PHOSPHO1 CASTOR2 CTTNBP2 ELN NIPA2P2 ZHX2 ABHD8
RP3-406C18.1 FKBP8 GLRA2 COL8A2 HMCN1 LTBP4 RP11-541E12.1 OR6L1P RP5-877J2.1 TAF1D WDR74 COMP PTOV1 TOMM22P6 NFYC TULP3P1 MTND1P18 ZNRF3 PCDHB11 SLC9A3P3 ELL SPTB RP11-325K19.6 LGR6 CDC5L
PLCD3 CRTC1 CSNK1G2P1 FEN1P1 FOXJ3 BMP7 KCNH3 UTS2R CXXC5 HIGD1AP2 BRD4 CDC42EP4 FAM166AP7 BNIP3P31 RP11-444E17.6 AC092664.1 ABLIM2 MEGF6 ROCK1P1 ST14 PSMC1P10 TMPRSS3 KLHL26 FZD3 IFT140
AC136896.2 FAM20C BAIAP3 AP000641.1 FZD10 HEATR9 GDF11 SAMD11 RPA2P3 FKBP9 FBRS C1QTNF2 MSLN WNT10A FMOD TMEM98 ARNT2 IQCN RP11-335M9.1 VSIG2 COL6A1 AKR1E2 MEX3A ISYNA1 PLXND1
RP11-275A14.1 VANGL2 COL1A1 KNOP1P4 EXOC7 ANGPTL2 NMNAT1P2 CILP RAB11FIP4 TENM4 EPPK1 KRT18P7 PIGQ ZNF844 ESR1 KALRN THBS2 CTD-2192J16.20 RP11-1060J15.3 NOTCH4 KIAA1217 GASK1A LRRC15 TCTN2 JUP

Transcription factor: PHOX2A (paired like homeobox 2A)
